Relations of Homo sapiens SHMT1 in curated interaction databases, through Pathway Commons

SHMT1 interacts with ABRAXAS2 (BioGRID) [PMID 24075985]; AMPD2 (BioGRID) [PMID 33961781]; APEH (BioGRID) [PMID 22863883]; ARFIP1 (BioGRID) [PMID 26344197]; ARK2N (BioGRID) [PMID 22863883]; ARNT (IntAct/BioGRID) [PMID 28514442, 33961781]; ATIC (BioGRID) [PMID 26344197]; ATP6V1C1 (BioGRID) [PMID 22863883]; BAP1 (BioGRID) [PMID 35446349]; BCAR1 (BioGRID) [PMID 33001583]; BMT2 (IntAct/BioGRID) [PMID 28514442, 33961781]; CARS1 (BioGRID) [PMID 22863883]; CCNF (BioGRID) [PMID 36114006]; CHMP4C (BioGRID) [PMID 31586073]; CSNK2B (HPRD) [PMID 10549165]; CTTN (BioGRID) [PMID 22863883]; CUL4A (BioGRID) [PMID 32235678]; DCAF7 (IntAct) [PMID 35016035]; DDX6 (IntAct/BioGRID) [PMID 32296183]; DEDD (BioGRID) [PMID 21988832]; DLEU1 (IntAct/BioGRID/HPRD) [PMID 16169070]; DNAJA2 (BioGRID) [PMID 33957083]; DOCK5 (BioGRID) [PMID 33961781]; DPYSL5 (IntAct/BioGRID) [PMID 28514442, 33961781]; EFNB1 (BioGRID) [PMID 33961781].
SHMT1 interacts with EGLN3 (BioGRID) [PMID 26972000]; FBXO2 (BioGRID) [PMID 33961781]; FBXO7 (BioGRID) [PMID 27503909]; FGFR4 (IntAct/BioGRID) [PMID 35384245]; FRMD6 (IntAct) [PMID 28514442]; GARS1 (BioGRID) [PMID 22863883]; GNPDA2 (BioGRID) [PMID 35831314]; GORASP2 (IntAct/BioGRID) [PMID 32296183]; GSPT2 (BioGRID) [PMID 22863883]; GTF2F2 (BioGRID) [PMID 22863883]; H4C1 (BioGRID) [PMID 22863883]; H4C11 (BioGRID) [PMID 22863883]; H4C12 (BioGRID) [PMID 22863883]; H4C13 (BioGRID) [PMID 22863883]; H4C14 (BioGRID) [PMID 22863883]; H4C15 (BioGRID) [PMID 22863883]; H4C16 (BioGRID) [PMID 22863883]; H4C2 (BioGRID) [PMID 22863883]; H4C3 (BioGRID) [PMID 22863883]; H4C4 (BioGRID) [PMID 22863883]; H4C5 (BioGRID) [PMID 22863883]; H4C6 (BioGRID) [PMID 22863883]; H4C8 (BioGRID) [PMID 22863883]; H4C9 (BioGRID) [PMID 22863883]; HARS1 (BioGRID) [PMID 22863883].
SHMT1 interacts with HNRNPCL1 (BioGRID) [PMID 33961781]; HSCB (IntAct/BioGRID) [PMID 28380382]; HSPA1L (BioGRID) [PMID 22939629]; HSPE1 (BioGRID) [PMID 26344197]; IDE (BioGRID) [PMID 22863883]; IDH3A (IntAct) [PMID 30613765]; IFNAR1 (BioGRID) [PMID 24075985]; ILF3 (BioGRID) [PMID 31772275]; IREB2 (BioGRID) [PMID 35831314]; ITPA (BioGRID) [PMID 26344197]; JUN (IntAct) [PMID 25609649]; LZTS2 (BioGRID) [PMID 29395067]; MAP1LC3B (IntAct) [PMID 20562859]; MAPK9 (IntAct/BioGRID) [PMID 25416956, 31515488, 32296183]; MAPT (BioGRID) [PMID 36634849]; MCAT (BioGRID) [PMID 22939629]; MDFI (IntAct/BioGRID) [PMID 32296183]; NBEAL2 (IntAct) [PMID 29187380]; NIBAN2 (BioGRID) [PMID 22863883]; PAICS (BioGRID) [PMID 26344197]; PAWR (BioGRID) [PMID 22863883]; PBDC1 (BioGRID) [PMID 22863883]; PGK2 (BioGRID) [PMID 26344197]; PIM1 (IntAct/BioGRID/HPRD) [PMID 16169070]; PLEKHA4 (BioGRID) [PMID 31091453].
SHMT1 interacts with PPAT (BioGRID) [PMID 26344197]; PRKN (BioGRID) [PMID 35256949, 35509820]; PRPS2 (BioGRID) [PMID 33961781]; PRRC1 (BioGRID) [PMID 26344197]; PRSS23 (IntAct/BioGRID/HPRD) [PMID 16169070]; PTK2 (BioGRID) [PMID 33961781]; RBM39 (BioGRID) [PMID 28302793]; SHMT2 (IntAct/BioGRID) [PMID 22863883, 28514442, 33961781]; SMAD4 (BioGRID) [PMID 26344197]; SNX2 (BioGRID) [PMID 22863883]; SNX6 (BioGRID) [PMID 22863883]; STAT1 (BioGRID) [PMID 22863883]; STK38 (BioGRID) [PMID 35831314]; STXBP1 (BioGRID) [PMID 26344197]; SULT1A3 (IntAct/BioGRID) [PMID 25416956]; SULT1A4 (BioGRID) [PMID 25416956]; TRIM67 (BioGRID) [PMID 36215168]; TSN (BioGRID) [PMID 22863883]; TTC1 (BioGRID) [PMID 22863883]; VPS29 (BioGRID) [PMID 22863883]; XPO5 (BioGRID) [PMID 22863883]; ZC3H4 (BioGRID) [PMID 22939629]; ZRANB1 (BioGRID) [PMID 35944360].
SHMT1 is in a complex with ABRAXAS2 (CORUM) [PMID 24075985].